Organism: Xenopus tropicalis
Source: Gene Ontology annotations
Aspect: biological process
Evidence codes: IBA biological aspect of ancestor

Genes annotated directly (1):
- slc35b4 (solute carrier family 35 (UDP-xylose/UDP-N-acetylglucosamine transporter), member B4): involved in, IBA

GO term: UDP-N-acetylglucosamine transmembrane transport
The process in which UDP-N-acetylglucosamine is transported across a membrane.
Identifier: GO:1990569
Parent terms: is a pyrimidine nucleotide-sugar transmembrane transport
